Organism: Bos taurus
Source: Gene Ontology annotations
Aspect: biological process
Evidence codes: IEA electronic annotation

Genes annotated directly (1):
- CSF1R (colony stimulating factor 1 receptor): involved in, IEA

Further genes annotated to more specific terms (15):
ASCL1, BLOC1S2, C1H21orf91, CHD5, INHBA, LHX6, LHX8, NRP2, PLXNA1, PLXNA3, RAPGEF2, SEMA3E, SIN3A, TBR1, UQCRQ

GO term: forebrain neuron differentiation
The process in which a relatively unspecialized cell acquires specialized features of a neuron that will reside in the forebrain.
Identifier: GO:0021879
Parent terms: is a central nervous system neuron differentiation; part of forebrain generation of neurons
Child terms with annotated genes: striatal medium spiny neuron differentiation (1); forebrain neuron fate commitment (1); forebrain neuron development (8); cerebral cortex neuron differentiation (5)
